Disease: combined oxidative phosphorylation deficiency 51
Species: Mus musculus
Database: Alliance of Genome Resources disease annotations
Description: A combined oxidative phosphorylation deficiency that has material basis in homozygous or compound heterozygous mutation in the PTCD3 gene on chromosome 2p11.2.
Identifier: DOID:0112137
Synonyms: COXPD51; PTCD3-RELATED CONDITION
Parent terms: is a autosomal recessive disease; is a combined oxidative phosphorylation deficiency
Evidence codes: IEA electronic annotation

Associated genes (1):
- Ptcd3 (pentatricopeptide repeat domain 3): implicated via orthology, IEA based on PTCD3 (Hsa)
